# response to gold nanoparticle

Organism: Homo sapiens
Source: Gene Ontology annotations
Aspect: biological process
Evidence codes: IEA electronic annotation

Any process that results in a change in state or activity of a cell or an organism (in terms of movement, secretion, enzyme production, gene expression, etc.) as a result of a gold nanoparticle stimulus.

Genes annotated directly (2):
- MPO (myeloperoxidase): involved in, IEA
- TNF (tumor necrosis factor): involved in, IEA

Identifier: GO:1990268
Parent terms: is a response to transition metal nanoparticle
